# Embryo Loss

Organism: Homo sapiens
Source: DisGeNET, all sources
Class: Pathologic Function

Score 0.3 or more (7):
- GRK2 (G protein-coupled receptor kinase 2)
- SLC31A1 (solute carrier family 31 member 1)
- GPX4 (glutathione peroxidase 4)
- LIF (LIF interleukin 6 family cytokine)
- UBE2N (ubiquitin conjugating enzyme E2 N)
- PARG (poly(ADP-ribose) glycohydrolase)
- LCMT1 (leucine carboxyl methyltransferase 1)

Score 0.1 to 0.3 (2):
IGF2, IL18

Score below 0.1, mostly text-mined (2):
- MAPK8 (mitogen-activated protein kinase 8)
- MAPK9 (mitogen-activated protein kinase 9)

UMLS: C0752351
